chromosome localization
Candida albicans SC5314, Gene Ontology annotations

Any process in which a chromosome is transported to, or maintained in, a specific location.

Identifier: GO:0050000
Synonyms: chromosome localisation; establishment and maintenance of chromosome localization; establishment and maintenance of chromosome position
Parent terms: is a organelle localization
Child terms with annotated genes: homologous chromosome orientation in meiotic metaphase I (1); telomere localization (5); chromosome movement towards spindle pole (5); metaphase chromosome alignment (27); chromosome attachment to the nuclear envelope (1); centromere clustering (5); microtubule plus-end directed mitotic chromosome migration (1); spindle pole body-led chromosome movement during mitotic interphase (2); mitotic metaphase chromosome recapture (1)
Aspect: biological process
Evidence codes: IBA biological aspect of ancestor

Genes annotated directly (1):
- CAALFM_CR01070WA (uncharacterized protein): involved in, IBA

Further genes annotated to more specific terms (35):
- CAALFM_C306440WA (FG-nucleoporin)
- NUP60 (FG-nucleoporin)
- STU2
- CSE4 (centromeric DNA-binding histone H3-like protein)
- HHT2 (histone)
- CAALFM_C405180CA (nucleocytoplasmic transporter)
- CAALFM_CR06920WA (uncharacterized protein)
- SPO11 (Spo11p)
- CSM1
- BRN1 (condensin subunit)
- CAALFM_C111250WA (microtubule-binding protein)
- BUB1 (protein kinase)
- CDC28 (cyclin-dependent serine/threonine-protein kinase)
- IPL1 (aurora kinase)
- CAALFM_C407080CA (uncharacterized protein)
- CDC14 (phosphoprotein phosphatase)
- CAALFM_CR07220CA (uncharacterized protein)
- PDS5 (Pds5p)
- ASK1 (Ask1p)
- CAALFM_CR02680WA (kinetochore-associated Ndc80 complex subunit)
- SPC34 (Spc34p)
- SGO1 (Sgo1p)
- CLB2 (B-type cyclin)
- NUF2 (kinetochore-associated Ndc80 complex subunit)
- HHT21 (Hht21p)
- DAD2 (Dad2p)
- DAM1 (Dam1p)
- CDC5 (polo kinase)
- KAR3 (Kar3p)
- CAALFM_C112660WA (coiled-coil domain-containing protein)
- HHT1 (Hht1p)
- NUP159 (FG-nucleoporin)
- HSK3 (Hsk3p)
- ESC4 (Esc4p)
- CAALFM_C604120CA (uncharacterized protein)
